HRPT-related hyperuricemia
Homo sapiens, Rat Genome Database disease ontology annotations

A hyperuricemia characterized by excessive purine production often resulting in renal stones, uric acid nephropathy, and renal obstruction that has material basis in hemizygous mutation in the HPRT1 gene on chromosome Xq26.2-q26.3.

Identifier: DOID:0112127
Synonyms: Gout, HPRT-Related; HPRT deficiency, grade I; HPRT-related hyperuricemia; hypoxanthine guanine phosphoribosyltransferase 1 deficiency, partial; hypoxanthine guanine phosphoribosyltransferase deficiency, grade I; hypoxanthine guanine phosphoribosyltransferase partial deficiency
Parent terms: is a X-linked recessive disease; is a gout; is a hyperuricemia
Evidence codes: EXP inferred from experiment; IAGP association of genotype and phenotype

Genes annotated directly (2):
- ALDH16A1 (aldehyde dehydrogenase 16 family member A1): EXP from CTD PMID:23348497
- HPRT1 (hypoxanthine phosphoribosyltransferase 1): EXP from CTD PMID:23348497; IAGP from ClinVar; IAGP from OMIM; 10 more
